Abnormal Auditory Brainstem Response Waveform Shape MP:0011966
Mus musculus, Enrichr library MGI Mammalian Phenotype Level 4 2024

Set type: genes associated with a phenotype
Resource: http://www.informatics.jax.org/

Genes (39):
Aqp4, Aspa, Atp2b2, Casp3, Cldn11, Clrn1, Col11a1, Cplx1, Csf1, Dmd, Dnm1, Esrrg, Fbxo2, Gabra5, Gabrb2, Gabrb3, Gjc3, Hpn, Igf1, Large1, Lrig1, Lrig2, Lrrc4, Myo6, Nipbl,
Ntng2, Osbpl2, Ppip5k2, Mbp, Scn8a, Slc1a3, Slc4a7, Slc7a8, Sod1, Spry2, Sptbn4, Tmem43, Tmtc4, Wbp2
